Mullerian aplasia and hyperandrogenism
Rattus norvegicus, Rat Genome Database disease ontology annotations

A disorder of sexual development characterized by primary amenorrhea, an underdeveloped or absent uterus, and clinical hyperandrogenism that has material basis in heterozygous mutation in the WNT4 gene on chromosome 1p36.12.

Identifier: DOID:0111526
Synonyms: Mullerian duct failure and hyperandrogenism; WNT4 deficiency
Parent terms: is a autosomal dominant disease; is a hyperandrogenism; is a disorder of sexual development
Evidence codes: ISO sequence orthology

Genes annotated directly (1):
- Wnt4 (Wnt family member 4): ISO from CTD; ISO from OMIM; ISO from ClinVar PMID:12016514
